Organism: Homo sapiens
Source: CellMarker 2.0
Tissue: Stomach
Condition: Gastric Cancer

Marker genes (29):
- MMP12 (matrix metallopeptidase 12): experiment (PMID 34054812)
- CH25H (cholesterol 25-hydroxylase): experiment (PMID 34054812)
- CLEC10A (C-type lectin domain containing 10A): experiment (PMID 34054812)
- PREP (prolyl endopeptidase): experiment (PMID 34054812)
- HS3ST2 (heparan sulfate-glucosamine 3-sulfotransferase 2): experiment (PMID 34054812)
- CD1C (CD1c molecule): experiment (PMID 34054812)
- RAP1GAP (RAP1 GTPase activating protein): experiment (PMID 34054812)
- BLVRB (biliverdin reductase B): experiment (PMID 34054812)
- TACSTD2 (tumor associated calcium signal transducer 2): experiment (PMID 34054812)
- GUCA1A (guanylate cyclase activator 1A): experiment (PMID 34054812)
- SYT17 (synaptotagmin 17): experiment (PMID 34054812)
- GSTT1 (glutathione S-transferase theta 1): experiment (PMID 34054812)
- SLC7A8 (solute carrier family 7 member 8): experiment (PMID 34054812)
- NUDT9 (nudix hydrolase 9): experiment (PMID 34054812)
- LMAN2L (lectin, mannose binding 2 like): experiment (PMID 34054812)
- MS4A6A (membrane spanning 4-domains A6A): experiment (PMID 34054812)
- ABCG2 (ATP binding cassette subfamily G member 2 (JR blood group)): experiment (PMID 34054812)
- VASH1 (vasohibin 1): experiment (PMID 34054812)
- FABP4 (fatty acid binding protein 4): experiment (PMID 34054812)
- CSF1R (colony stimulating factor 1 receptor): experiment (PMID 34054812)
- FZD2 (frizzled class receptor 2): experiment (PMID 34054812)
- DCSTAMP (dendrocyte expressed seven transmembrane protein): reported as TM7SF4; experiment (PMID 34054812)
- CD1A (CD1a molecule): experiment (PMID 34054812)
- CD1B (CD1b molecule): experiment (PMID 34054812)
- PPARG (peroxisome proliferator activated receptor gamma): experiment (PMID 34054812)
- F13A1 (coagulation factor XIII A chain): experiment (PMID 34054812)
- CTNS (cystinosin, lysosomal cystine transporter): experiment (PMID 34054812)
- NM_021941: experiment (PMID 34054812)
- CD1E (CD1e molecule): experiment (PMID 34054812)

Cell type: Immature dendritic cell, Stomach, Gastric Cancer
Papers: Immune Landscape of Gastric Carcinoma Tumor Microenvironment Identifies a Peritoneal Relapse Relevant Immune Signature. Frontiers in immunology 2021 (PMID 34054812)
